microRNA set: GO0043268 positive regulation of potassium ion transport
Species: Mus musculus
Database: miEAA, miRWalk GO mature

microRNAs (13):
- mmu-miR-124-3p
- mmu-miR-149-5p
- mmu-miR-15a-5p
- mmu-miR-19b-3p
- mmu-miR-223-3p
- mmu-miR-24-3p
- mmu-miR-26a-5p
- mmu-miR-301b-3p
- mmu-miR-324-3p
- mmu-miR-34b-5p
- mmu-miR-425-5p
- mmu-miR-541-5p
- mmu-miR-9-5p
